neurofacioskeletal syndrome with or without renal agenesis
Homo sapiens, GenCC gene-disease validity submissions

Identifier: MONDO:0030966

Genes (1):
- HS2ST1 (heparan sulfate 2-O-sulfotransferase 1): limited (unknown, Labcorp Genetics (formerly Invitae)) PMID:25690317 PMID:33159882; strong (autosomal recessive, G2P) PMID:33159882; strong (autosomal recessive, PanelApp Australia) PMID:33159882
